Organism: Homo sapiens
Source: MSigDB 2026.2.Hs, GO cellular component

Members (17):
PIGK CAPNS2 PIGU FADD PIGT PIGS CASP1 GPAA1 CAPN2 CASP3 CAPNS1 CASP9 CFLAR CASP2 CASP8 CASP7 CASP6

Gene set: GOCC_CASPASE_COMPLEX
caspase complex
Exact source: GO:0008303
